# RNA binding

Organism: Canis lupus familiaris
Source: Gene Ontology annotations
Aspect: molecular function
Further genes annotated only to more specific terms: 412
Evidence codes: IBA biological aspect of ancestor; IEA electronic annotation

Binding to an RNA molecule or a portion thereof.

Genes annotated directly: enables, IEA (607):
ADARB2 TRMT2A EIF5A2 RNASEH2A PIWIL4 SCAF8 QKI RPS2 A0A8I3MZW6 AGO2 DDX43 EIF2AK2 PCBP4 SRSF5 DPPA5 PABPC1L A0A8I3MTH8 SLBP RBM25 BUD13 PABPC5 JMJD6 LOC119876134 SF1 SRSF6
CSTF1 SF3A3 LOC119865194 HNRNPA1 EIF4G2 MEPCE RBM44 BRCA1 LOC119868752 MRM1 FASTK LOC100687756 DUS3L FMR1 A0A8I3MRI2 SAMD4A SLBP2 THUMPD2 GEMIN7 RPUSD4 RBM15 NVL SF3B4 SPEN RPS3
MRPS15 PPIE A0A8I3S9D5 TEP1 PARN THUMPD3 RNPC3 FUS HNRNPK EIF2D NUFIP1 FXR2 TSN EIF4E1B RBFOX3 IGF2BP1 LOC119879793 A0A8I3NYR9 ZC3H6 LARP4 PUS3 DDX50 SETD1A PRPF8 U2AF1L4
FXR1 MARF1 SYNJ1 TIA1 A0A8I3NX46 METTL3 NUFIP2 CSTF2 SNRPA A0A8I3PNT1 SNRPF LSM2 PTBP3 HBP1 PPARGC1B RBM14 AIMP1 LOC488909 A0A8I3PP26 A0A8I3MGC6 TRIM32 CELF6 DHX36 LOC119877638 STAT3
SIRT5 DHX15 PDCD11 LOC119878910 DKC1 ENOX1 HNRNPL TRUB1 NAA38 RBM23 A0A8I3NGX3 DGCR8 RC3H1 PRKCSH PRPF40A HNRNPU RPUSD3 PIWIL1 IGF2BP2 A0A8I3PFW4 TARBP1 NPM3 A0A8I3PE01 SNRPN THUMPD1
MYBBP1A A0A8I3PG39 RBM42 A0A8I3QRP8 DAZAP1 RBM46 A0A8I3MEE3 LOC119881680 RBM47 ATXN2L A0A8I3P1J2 PES1 CPSF4 ECHDC2 KHSRP PABPC4L PPIL4 NCBP2L EIF4E3 PUF60 HDLBP ZC3H4 SYNCRIP TIAL1 CNOT4
RBM20 LOC119865722 APOBEC1 SNRNP40 DHX57 A0A8I3Q422 CHERP CRNKL1 RPS19 TENT5D A0A8I3Q587 LOC475405 AKAP17B LSM8 EIF2S1 TOE1 EXOSC5 A0A8I3RX87 PTCD2 EIF5A DDX39A RBFOX1 DIS3 ILF3 A0A8I3PWT6
NPM1 RBPMS2 EIF3B ZC3HAV1 SSB A0A8I3NSI9 RPL15 SHFL A0A8I3NNW4 A0A8I3NY26 A0A8I3MWI6 ADAD1 EIF4G3 STAU2 HMGB3 DROSHA TNRC6C MATR3 NOL11 MSI2 PAPOLG CPSF6 ZNF638 ELAVL4 DDX18
TRMT1 DDX51 AGO1 RPL22L1 MRPL24 YY1 RBM11 ESRP2 DDX55 PAPOLB LSM14B ELAVL2 LSM7 PIWIL2 SF3B5 HNRNPM SAMD4B PAPOLA A0A8I3MUQ1 A0A8I3S655 EXOSC3 EIF3G SRSF2 CELF4 SRSF10
NSUN6 PRDM14 A0A8I3N9B2 ZCCHC3 TRUB2 ATXN2 DIS3L2 EIF3K NANOS2 PATL1 LSM12 LLPH A0A8I3MTG8 CELF5 LSM4 YTHDC1 RBM28 A0A8I3NWB2 LSM1 DDX21 HNRNPR NANOS1 DUSP11 LOC487150 RPL8
PUSL1 XRCC5 A0A8I3MDV1 TDRKH NIP7 A0A8I3NJS9 CNP EMID1 HNRNPLL EIF4G1 SAMHD1 A0A8I3P8X0 DDX31 A0A8I3PEQ2 ZRANB2 METTL16 TENT5A ENDOU U2AF2 MRPL39 A0A8I3NQD5 MCTS1 RPS15 ZBED4 G3BP2
PNO1 IGF2BP3 PRPF6 ZC3H18 LOC608703 LOC119874741 MCRIP2 RBMS1 TRA2A LOC100685582 PUS7 YTHDF3 DDX24 LOC478072 SRRM1 ANKHD1 NSUN7 DND1 SF3B6 A0A8I3RUZ1 ASCC1 LARP4B CPEB4 LSM14A XRN1
RPS20 MRM3 BICC1 NSUN5 MRTO4 SNRNP35 GPBP1L1 EIF4E NXF1 PTBP2 EDC3 MRPL44 LOC119876347 SNRPD3 RPS5 RBM3 NSUN2 EIF1AD ENOX2 DRG2 STAU1 RBM39 LRRC47 A0A8I3N315 A0A8I3P4C0
KDM1A TRNAU1AP SRP68 TENT5C DHX30 EIF3D CELF1 NELFE LOC119868776 ADARB1 RBMS3 DDX42 TFB1M A0A8I3S188 A0A8I3NVL4 CCDC9 AGO3 PUS7L SUZ12 PABPC1 TRMT1L YTHDF2 MIF4GD PPARGC1A A1CF
SLTM IGHMBP2 A0A8I3NJD1 A0A8I3PIE4 SNRNP70 TRNT1 FUBP1 A0A8I3MLK6 GEMIN6 ZBP1 A0A8I3NJK5 RPS18 LOC608162 MOV10 RO60 PCBP2 DDX54 LARP6 HARS2 SUGP1 MEX3C A0A8I3PTV3 YARS1 LOC119876667 ELAVL1
RBPMS FASTKD5 SERBP1 ZRSR2 RNASET2 UTP4 RPS9 CDKN2AIP KHDRBS1 YARS2 RNPS1 NONO LOC479795 CASP7 PAIP1 SNRPD1 REXO5 A0A8I3PHV7 PNPT1 ADAD2 A0A8I3MYW0 RBMS2 TUT1 SNRPB IMP3
A0A8I3N1C0 RPF1 PTBP1 EIF1AX PUM2 LOC119881735 A0A8I3MGG6 KHDRBS3 A0A8I3Q8U4 ESRP1 G3BP1 TCOF1 SRSF9 CTIF XPO5 MTREX PABPC4 LRPPRC GEMIN5 DCP2 EXOSC1 LOC100856351 SRSF7 ACO1 A0A8I3Q5U1
NUCLEOLIN A0A8I3NQJ9 LOC100856028 CPEB2 TRA2B A0A8I3PQH9 IFIT5 RAVER1 CPEB3 LOC100686569 UHMK1 RPUSD2 MEX3A U2AF1 DIMT1 TENT5B RBM18 A0A8I3N8H4 A0A8I3NI14 PUS1 RBM24 LOC611215 A0A8I3PX40 CASC3 A0A8I3P022
NOVA2 UPF2 NSUN3 RBM15B RNMT DNTTIP2 AKAP17A FUBP3 DIS3L CELF2 SAFB RBM8A NCBP1 A0A8I3Q5I9 A0A8I3MSM7 CELF3 SRSF1 LSM10 SRSF3 SAFB2 CIRBP A0A8I3PR71 LSM11 RBM38 HECA
A0A8I3SAY7 A0A8I3PSY8 A0A8I3PR07 LOC491817 TARBP2 RC3H2 A0A8I3NM91 ZNF106 ADAR A0A8I3S3E7 DDX10 A0A8I3RR07 NOP56 MEX3D A0A8I3S302 MSI1 MRPS5 CPSF7 DAZL NOVA1 AUH A0A8I3PDC8 RBMX ZCRB1 LOC100684762
MYEF2 SFSWAP TFB2M DNAJC17 SNRPG NANOS3 A0A8I3PLE5 SART3 LOC119874304 TERT ALKBH8 POLR1G CSTF2T UBFD1 A0A8I3MSL0 MBNL3 A0A8I3PC57 AKAP1 MBNL2 MRPL2 LOC119866566 ZCCHC17 DICER1 DNMT1 A0A8I3MN89
ERAL1 A0A8I3NR01 PPP1R21 PUS10 A0A8I3RXL1 A0A8I3P3J0 NOL8 ANKRD17 POP4 LOC480466 LOC102154781 A0A8I3RST2 RBFOX2 A0A8I3N8D2 HNRNPA2B1 RPL18 NOP58 ADAT1 SYNJ2 LOC119876466 POLDIP3 NOP2 ALYREF A0A8I3PMX5 ZC3H8
GPBP1 CPEB1 BOLL EIF4H PATL2 LOC486307 LOC106559752 PUM1 EIF3A PRKRA A0A8I3MFT5 RBM17 RBM41 MEX3B RPUSD1 RPL3L KHDRBS2 NHP2 PPRC1 RBM22 MBNL1 SCAF11 RBM4B VIRMA CHCHD1
LOC119866572 PUM3 RPS4X SETD1B STRBP SLIRP API5 SND1 DDX1 A0A8I3S358 KHNYN A0A8I3RU64 A0A8I3RY09 A0A8I3NL41 ACIN1 A0A8I3S624 MRPL1 NABP1 ELAVL3 DHX33 RBM7 PAN3 A0A8I3PZL8 A0A8I3S9X4 HMGA1
A0A8I3PGD2 PCBP3 A0A8I3PG92 UBR5 RBMX2 A0A8I3P4S0 SRSF12

Genes annotated directly: enables, IBA (29):
A0A8I3MP59, A0A8I3N0Y6, A0A8I3NSS3, A0A8I3PBW6, A0A8I3RZX6, A0A8I3S739, ASCC3, BMS1, DNA2, EBNA1BP2, EIF1, EIF1B, GTPBP4, HELZ, IFIT2, IFIT3, LOC100856765, LOC119877541, LOC610048, LOC612497, MOV10L1, PRRC2A, PRRC2C, RPL4, RRP12,
RTRAF, SETX, SRRT, TSNAX

Genes annotated directly: enables, IEA; IBA (94):
- A0A8I3MH57
- A0A8I3MP22
- A0A8I3N3I9
- A0A8I3N4T6
- A0A8I3N5W8
- A0A8I3N669
- A0A8I3N9J1
- A0A8I3NCQ9
- A0A8I3NL97
- A0A8I3NVY8
- A0A8I3NZ01
- A0A8I3P431
- A0A8I3P7N2
- A0A8I3PE87
- A0A8I3PHX4
- A0A8I3PLD1
- A0A8I3PMH9
- A0A8I3PX95
- A0A8I3QER7
- A0A8I3RYP4
- A0A8I3S0F2
- A0A8I3S5C9
- ATXN1 (ataxin 1)
- ATXN1L (ataxin 1 like)
- CPSF2 (cleavage and polyadenylation specific factor 2)
- CWC22 (CWC22 spliceosome associated protein homolog)
- DZIP3 (DAZ interacting zinc finger protein 3)
- EIF4B (eukaryotic translation initiation factor 4B)
- EXOSC2 (exosome component 2)
- FBL (fibrillarin)
- FBLL1 (fibrillarin like rRNA 2'-O-methyltransferase 1)
- GRSF1 (G-rich RNA sequence binding factor 1)
- HABP4 (hyaluronan binding protein 4)
- HNRNPAB (heterogeneous nuclear ribonucleoprotein A/B)
- HNRNPC (heterogeneous nuclear ribonucleoprotein C)
- HNRNPD (heterogeneous nuclear ribonucleoprotein D)
- HNRNPDL (heterogeneous nuclear ribonucleoprotein D like)
- HNRNPF (heterogeneous nuclear ribonucleoprotein F)
- HNRNPH1 (heterogeneous nuclear ribonucleoprotein H1)
- HNRNPH2 (heterogeneous nuclear ribonucleoprotein H2)
- HNRNPH3 (heterogeneous nuclear ribonucleoprotein H3)
- HTATSF1 (HIV-1 Tat specific factor 1)
- KHDC4 (KH domain containing 4, pre-mRNA splicing factor)
- LARP7 (La ribonucleoprotein 7, transcriptional regulator)
- LOC100682801 (60S ribosomal protein L30-like)
- LOC100686592 (60S ribosomal protein L30-like)
- LOC100688858 (RNA-binding protein EWS-like)
- LOC119868495 (nuclear RNA export factor 3-like)
- LOC474964 (heterogeneous nuclear ribonucleoprotein C)
- LOC492024 (nuclear RNA export factor 2-like)
- LOC609886 (NHP2-like protein 1)
- LSM6 (LSM6 homolog, U6 small nuclear RNA and mRNA degradation associated)
- NAF1 (nuclear assembly factor 1 ribonucleoprotein)
- NIFK (nucleolar protein interacting with the FHA domain of MKI67)
- NOM1 (nucleolar protein with MIF4G domain 1)
- NOP9 (NOP9 nucleolar protein)
- OOEP (oocyte expressed protein)
- PCID2 (PCI domain containing 2)
- PSPC1 (paraspeckle component 1)
- RALY (RALY heterogeneous nuclear ribonucleoprotein)
- RALYL (RALY RNA binding protein like)
- RAMAC (RNA guanine-7 methyltransferase activating subunit)
- RAVER2 (ribonucleoprotein, PTB binding 2)
- RBM10 (RNA binding motif protein 10)
- RBM12 (RNA binding motif protein 12)
- RBM12B (RNA binding motif protein 12B)
- RBM19 (RNA binding motif protein 19)
- RBM26 (RNA binding motif protein 26)
- RBM27 (RNA binding motif protein 27)
- RBM33 (RNA binding motif protein 33)
- RBM34 (RNA binding motif protein 34)
- RBM45 (RNA binding motif protein 45)
- RBM5 (RNA binding motif protein 5)
- RBM6 (RNA binding motif protein 6)
- RPL10A (ribosomal protein L10a)
- RPL14 (ribosomal protein L14)
- RPL19 (ribosomal protein L19)
- RPL30 (ribosomal protein L30)
- RPL7 (ribosomal protein L7)
- RPL7A (ribosomal protein L7a)
- RPL7L1 (ribosomal protein L7 like 1)
- SCAF4 (SR-related CTD associated factor 4)
- SF3A1 (splicing factor 3a subunit 1)
- SFPQ (splicing factor proline and glutamine rich)
- SMN (survival motor neuron)
- SMNDC1 (survival motor neuron domain containing 1)
- SREK1 (splicing regulatory glutamic acid and lysine rich protein 1)
- SUGP2 (SURP and G-patch domain containing 2)
- TAF15 (TATA-box binding protein associated factor 15)
- TARDBP (TAR DNA binding protein)
- U2SURP (U2 snRNP associated SURP domain containing)
- UPF1 (UPF1 RNA helicase and ATPase)
- WDR75 (WD repeat domain 75)
- YTHDC2 (YTH N6-methyladenosine RNA binding protein C2)

Genes annotated directly: enables, IBA; IEA (88):
- FASTKD1 (FAST kinase domains 1)
- EIF3I (eukaryotic translation initiation factor 3 subunit I)
- EXOSC4 (exosome component 4)
- RNASEL (ribonuclease L)
- APOBEC3Z3 (apolipoprotein B mRNA editing enzyme, catalytic polypeptide-like 3Z3)
- TDRD9 (tudor domain containing 9)
- A0A8I3RTP6
- DQX1 (DEAQ-box RNA dependent ATPase 1)
- A0A8I3N3Q2
- RPS16 (ribosomal protein S16)
- A0A8I3N1I0
- STRAP (serine/threonine kinase receptor associated protein)
- PYM1 (PYM homolog 1, exon junction complex associated factor)
- NPM2 (nucleophosmin/nucleoplasmin 2)
- MRPS9 (mitochondrial ribosomal protein S9)
- ZCCHC8 (zinc finger CCHC-type containing 8)
- DHX40 (DEAH-box helicase 40)
- FASTKD3 (FAST kinase domains 3)
- BRIX1 (biogenesis of ribosomes BRX1)
- HNRNPUL1 (heterogeneous nuclear ribonucleoprotein U like 1)
- DHX29 (DExH-box helicase 29)
- RPL22 (ribosomal protein L22)
- DHX9 (DExH-box helicase 9)
- LOC486757 (ribonuclease P protein subunit p25-like protein)
- PRPF40B (pre-mRNA processing factor 40 homolog B)
- DHX32 (DEAH-box helicase 32 (putative))
- RPS10 (ribosomal protein S10)
- LOC100856299 (60S ribosomal protein L6-like)
- APOBEC2 (apolipoprotein B mRNA editing enzyme catalytic subunit 2)
- PNLDC1 (PARN like ribonuclease domain containing exonuclease 1)
- A0A8I3NTA3
- FASTKD2 (FAST kinase domains 2)
- A0A8I3NXS2
- A0A8I3PC62
- RPP25 (ribonuclease P and MRP subunit p25)
- SON (SON DNA and RNA binding protein)
- HNRNPUL2 (heterogeneous nuclear ribonucleoprotein U like 2)
- DHX38 (DEAH-box helicase 38)
- A0A8I3PLT9
- ZC3H10 (zinc finger CCCH-type containing 10)
- LARP1 (La ribonucleoprotein 1, translational regulator)
- SEC63 (SEC63 homolog, protein translocation regulator)
- NUP98 (nucleoporin 98 and 96 precursor)
- A0A8I3ND75
- A0A8I3Q698
- FASTKD4 (FASTK mitochondrial RNA regulator 4)
- AICDA (activation induced cytidine deaminase)
- SURF6 (surfeit 6)
- EXOSC6 (exosome component 6)
- DHX16 (DEAH-box helicase 16)
- A0A8I3MF17
- WRAP53 (WD repeat containing antisense to TP53)
- A0A8I3N0B3
- ZNFX1 (zinc finger NFX1-type containing 1)
- ESF1 (ESF1 nucleolar pre-rRNA processing protein homolog)
- CAPRIN1 (cell cycle associated protein 1)
- XRN2 (5'-3' exoribonuclease 2)
- RPP30 (ribonuclease P/MRP subunit p30)
- MTRES1 (mitochondrial transcription rescue factor 1)
- HARS1 (histidyl-tRNA synthetase 1)
- A0A8I3Q794
- DHX35 (DEAH-box helicase 35)
- DHX8 (DEAH-box helicase 8)
- LOC488947 (interferon-induced protein with tetratricopeptide repeats 1)
- C1D (C1D nuclear receptor corepressor)
- A0A8I3PA33
- CPSF3 (cleavage and polyadenylation specific factor 3)
- A0A8I3NQX9
- RPL3 (ribosomal protein L3)
- APOBEC3Z1 (apolipoprotein B mRNA editing enzyme, catalytic polypeptide-like 3Z1)
- AQR (aquarius intron-binding spliceosomal factor)
- DARS1 (aspartyl-tRNA synthetase 1)
- GPATCH1 (G-patch domain containing 1)
- A0A8I3Q0X3
- LOC100683619 (nucleolar protein of 40 kDa-like)
- ABT1 (activator of basal transcription 1)
- DHX34 (DExH-box helicase 34)
- WBP4 (WW domain binding protein 4)
- NELFCD (negative elongation factor complex member C/D)
- SRSF11 (serine and arginine rich splicing factor 11)
- A0A8I3N0K6
- DHX37 (DEAH-box helicase 37)
- LARP1B (La ribonucleoprotein 1B)
- RPL13 (ribosomal protein L13)
- CWC15 (CWC15 spliceosome associated protein homolog)
- A0A8I3PFY3
- A0A8I3P934
- ZCCHC7 (zinc finger CCHC-type containing 7)

Genes annotated directly: contributes to, IBA | enables, IEA (6):
- A0A8I3S472
- A0A8I3MYH2
- A0A8I3NSG4
- LSM3 (LSM3 homolog, U6 small nuclear RNA and mRNA degradation associated)
- LSM5 (LSM5 homolog, U6 small nuclear RNA and mRNA degradation associated)
- LOC111098242 (small nuclear ribonucleoprotein G-like)

Identifier: GO:0003723
Parent terms: is a nucleic acid binding
Child terms with annotated genes: tRNA binding (54); RNA cap binding (23); regulatory region RNA binding (1); G-quadruplex RNA binding (4); double-stranded RNA binding (55); single-stranded RNA binding (53); mRNA binding (320); 7S RNA binding (13); snRNA binding (115); rRNA binding (91); snoRNA binding (32); ribonuclease P RNA binding (8); RNA stem-loop binding (9); pre-mRNA binding (31); telomeric repeat-containing RNA binding (1); regulatory RNA binding (31); telomerase RNA binding (13); primary miRNA binding (7); pre-miRNA binding (4); histone pre-mRNA DCP binding (1); lncRNA binding (14); alpha-aminoacyl-tRNA binding (3)
